# Increased iduronate sulfatase level

Organism: Homo sapiens
Source: Human Phenotype Ontology gene annotations

An increased level of iduronate-2-sulfatase activity in the blood.

Genes with this phenotype in their diseases (2):
- GNPTG (N-acetylglucosamine-1-phosphate transferase subunit gamma): GNPTG-mucolipidosis (OMIM:252605)
- GNPTAB (N-acetylglucosamine-1-phosphate transferase subunits alpha and beta): mucolipidosis type III, alpha/beta (OMIM:252600, 1/1); mucolipidosis type II (OMIM:252500)

Identifier: HP:0003538
Synonyms: Increased serum iduronate sulfatase level
Parent terms: is a Abnormal iduronate sulfatase concentration
